Set: transport
Species: Homo sapiens
Database: Harmonizome dataset GeneRIF Biological Term Annotations
Description: The directed movement of substances (such as macromolecules, small molecules, ions) into, out of or within a cell, or between cells, or within a multicellular organism by means of some agent such as a transporter or pore. (Gene Ontology, GO_0006810)
Set type: biological term
Association: gene-biological term associations from literature-supported statements describing functions of genes
Measurement: association by literature curation

Genes (1108):
TMF1 APOA1 SP1 CDK5R1 MPDZ WNK1 WDR5 KCNE1 PLCB3 IGH SLC3A2 VPS4B TNPO2 SLC26A9 SLC22A15 SLC22A4 ARF6 PRKD1 AQP3 CYCS S100A10 SLK TAP1 RAB27B RP1
TSC22D3 SLC5A1 GCC2 ERGIC2 SLC30A10 CCDC91 NUMA1 NDEL1 RHOA MTOR SNX3 RINT1 ZDHHC13 PAK1 SCNN1A SERPINA6 LCK EIF5A UQCR10 STAU1 CD34 TPPP DDX39B MYO5A SLC51B
DYT7 NFKB1 GRIN2B COX4I1 SORT1 RAN PIK3C3 MIF HBB SLC24A4 SLC37A1 SLCO2A1 AMHR2 MPPE1 ATP2A2 G3BP1 GNAI3 NPC1 ACTA1 HAP1 NR1H3 HCAR2 IL2 VDR TPO
PRKAR1A SYK AQP9 PEX16 ATP13A2 SAA1 BRMS1 WDR12 LPL GGA1 ITGA3 CCND1 SLC25A5P8 SLC12A8 CXCL12 GCH1 ESR1 TUBA1A SI ADAMTS9 MLPH SLC16A2 VPS45 FGF2 EDNRA
FYCO1 CCN2 SLC27A4 MGP MFN2 ADD3 SLC7A3 IGF1 FGF1 NR1I2 HCAR1 PON1 PAWR CTLA4 CD63 WASF2 SLC3A1 KIF3B VPS54 SLC1A1 LILRA2 SLC29A1 LEP SELENOP EPOR
NUMB SLC30A4 SFN KCNN4 SLC22A7 SLC17A3 SNX2 VAPB SLC8A1 GPIHBP1 RHOT1 USH1G TBC1D4 TNFRSF10A MT1A PLP1 MRS2 MAPK3 CHAC1 RAB22A CEP126 CYC1 TGFB1 ANXA2 STX7
OSBP SLC47A1 FASLG LAX1 VDAC1 CCDC88A DDR1 KPNA5 KCNJ15 NDUFS1 MCOLN1 SMN1 SCN1A ABCC4 SLC6A8 TOR1A HAMP SLC45A2 NFKB2 TG PPP2CA WWP2 RAB3GAP2 SGK3 ARL4A
H1-0 COG1 STX6 SLC48A1 CTSD BACE1 STAT3 SLCO1C1 CLCN5 SCNN1G CEP55 SLC28A2 TRIP11 SLC25A14 PTBP1 TSG101 BIRC5 DPYSL2 CTF1 ALOX15 TGOLN2 CYP2D6 P2RY2 NUP153 GIT1
MAGEL2 ARRB2 XIAP ATF6 KCNK2 TPT1 MT-ND2 HIF1A GAS1 RUNX1T1 SOD1 NCEH1 HTR7 SLC10A2 SEC63 ACE SLC2A11 CDC42 TTPA SOD2 KIFAP3 GYPA SLC47A2 MIR203A FCER1A
SLC39A1 PID1 PSEN1 RAC1 SLC25A11 IPO4 CD59 RANBP3 SNAP25 HBZ SLC16A7 EHD3 CALB1 PTPN1 KPNA7 RAB7B SLC40A1 ARF4 TNFRSF10B LMTK2 SLC19A2 RAB6B CREBBP CNIH1 SLC4A1
SLC2A12 ABCG5 APOB NUCB1 PIKFYVE BAG1 IGFALS RUSC1 SLC6A14 GOLGA1 RAD52 ATR BICD1 SLCO2B1 CDH1 DYM PDE4DIP SLC34A1 NEDD4L JAK2 FPGS RP2 SLC12A3 TRIM41 SREBF2
AQP8 VPS35 RTN3 AQP1 NOTCH1 NFAT5 MYO6 PRKAA2 SLC35B4 ITPR3 REPS2 ARFGAP2 DST YKT6 AHSG KIF5A COG7 CXADR CHMP3 NUP98 KIF13B SLC2A1 PAFAH1B1 EIF4E HTR1A
STX5 ASIC3 GP6 SLC7A2 ADAM17 AQP10 GJA1 FEZ1 MCTS1 IGF2R CAMP CNR2 TRAK2 XPO1 CNKSR3 SLC30A3 CKAP5 USO1 GDNF MLXIP SLC22A3 ITGB1 SEC16B ANXA1 RAB11A
SELL DCSTAMP RHBG ADRA2B STX2 SEC62 SLC22A6 AP4M1 SLC36A1 NUAK2 LETM1 PLK1 STK25 DYNC1H1 SLC5A2 PES1 SLC5A6 AICDA PDGFRB ALG2 AIFM1 RBP4 TGFBR2 TMEM9 KCNK3
BDNF UCP2 SMAD2 EZR GPN1 MAPK8IP3 CYTH2 EIF5A2 UBQLN1 GORASP1 SLC2A3 OCRL GOLGB1 PVR SURF4 PLEKHA8 CLINT1 PTGS2 DEFB126 TSPY1 PTGS1 TFR2 MGLL CETP RHAG
ABCC1 ARF3 WIPF1 TRPV6 HPX RPL5 ITGA2B AKT3 SLC6A9 KITLG MAL SLC1A2 BCR RAB3A CYB5R3 VPS29 TARDBP KPNA2 WDR35 ABCB5 ARFGEF2 SLC5A3 RAB38 HSPA5 NPY2R
ATOX1 SLC12A6 RANBP2 PRPH HSPB1 SLC6A12 LMAN1 SLC1A6 FKBP15 GGA2 MAPK14 MYRIP IFT20 THAP1 MIR210 RILP SLC30A5 VPS53 LIPG NGF TAF7 SLC2A5 GPR107 AAAS B2M
SLC19A3 MGAT5 RBSN TFRC PMEPA1 DYNLL1 FOLH1 HP TPR SPTBN2 IKBKG ADORA2A HLA-G P4HB MTARC1 WDR77 ABCG8 PPARG ABCA8 PPARA TRPV1 IFT74 PLTP CSF2 MAPT
OS9 HEPH UBIAD1 CDK5 SLC35A1 ARL4C HSPA8 LCAT GPLD1 FCAR DSC2 SLC27A2 APC HSF1 WNK4 CFTR NEWENTRY MACF1 PRSS8 AGER KCNJ10 ADI1 LRP1 SLC5A8 PGF
BSND PLA2G4A REPS1 CXCR4 SRSF7 NFE2L2 GMDS FLT3 SLC30A6 APP PRKCH AKT2 ABL1 SLC2A2 KLK1 RAB11FIP1 ABCC10 KIFBP SGPP1 SLC26A2 GJB2 HOXA9 ERP29 CNNM4 FGFR2
POFUT1 DNAAF2 HTT CD1E TCN1 IRF3 SLCO1B1 NEFL SUMO1 SLC10A4 GIT2 CLDN16 TTBK2 LSP1 BEST2 STK11 SEC22A XPO5 SDHA SLC7A4 SLC7A9 F10 RAB20 SLC38A4 LMNA
MT3 CLDN2 NDFIP1 KIFC3 SLC29A2 PLEKHM1 NUP155 LRRK2 FUT3 HDAC1 COL23A1 DNAL4 CHMP1B EXOC4 KLC1 NGB SLC15A1 CD99 KPNB1 CLCN3 ATP2C1 TRPV4 PITPNB TRPM7 TRPV5
SNX18 CAV2 ABCC6 EIF1AX FLT4 CLASP1 SLC22A5 SLC28A3 RHOBTB3 CDKN1A MADD NCK1 CXCL8 SEC61B GCG PLN SLC16A4 UBE2E2 SIK1 BLZF1 ABCB4 NPC1L1 SLC13A1 ANXA4 RABEPK
SLC6A15 SLC29A3 PREX1 ZFYVE27 DPP6 SPTBN5 BET1L SLC51A SLC22A1 NRG1 UBXN6 CTNNB1 GOLGA2 ULBP2 SERPINA1 APOBEC3G IFIH1 KL MUC1 STX4 APOD AKT1 SEC16A CLCN4 TRAPPC3
F2R SLC12A1 NCOA3 SLC26A6 SCAMP3 SLC25A27 NR0B2 SLC26A4 MIR340 USE1 RAB27A PLIN3 ANO1 PRKAG1 SLC22A12 SRC BMP4 STARD7 IGF2BP1 KIF1B LRP5 SLC24A2 ARF1 PREPL PLSCR3
CSE1L TRAPPC2 CA9 SNX27 POU5F1 CD14 RBMY1A1 PDCD6 PRKAB1 ICA1 SLC28A1 RECQL4 SLC29A4 SFTPC TBC1D10A SLC22A11 ADRB2 SLC19A1 EDN1 P2RY6 FAS AIPL1 DNM1L CALR FZD5
EGFR HGS PROC DRD5 MITF S100A12 SLC25A4 NDE1 ABCD1 SLC7A6 SLC17A5 NEDD4 ABCA4 SLC2A8 HIKESHI DCTN1 PLAUR JUN SLC12A2 RAB32 HSPD1 RACK1 DNAJB1 TAF15 GORASP2
PLEKHF1 VAMP7 VAMP4 SLC41A1 FOLR1 SOCS1 MMP2 SLC46A1 SLC25A10 TRIM27 ABCA1 SLC15A2 PRKCD KCNQ1 MAPK8IP1 CHM YWHAZ SCARB1 ABCB6 TF STX3 IFT81 RABAC1 SGCD SLC4A7
SLC31A1 FETUB RALBP1 STAM2 GCC1 TPP1 PIK3CG AGTR1 PRAF2 ERBB2 PI4KB GPR39 ARFGAP3 TLCD3A SLC23A2 CD2AP VCP KIF5B STARD5 CDK1 NHERF1 TRPM8 PLA2G2A GOLGA3 MAPK1
SLC9B2 SLC35C1 ABCB9 RNASE1 GNG2 PSEN2 KIF1C TAC1 SAR1B TREM2 ABCA12 VAT1 COPA ATP7B CXCL10 APOH NXF1 SEC24C SLC4A4 YES1 HNF4A ANXA6 GPN3 CACNA1D RHOT2
CHRNA7 LGALS13 ABCB1 LMAN1L NAMPT CDK5RAP2 PML HNRNPA2B1 SLC7A5 NOS2 BST2 MID1 SLC2A7 HTR3A CD36 SLC7A14 ABCG2 MAP2 NR1I3 SLC5A7 ABCC11 ADIPOQ RHCE FLNA MBL2
ARL3 SNX4 LIPC ATP11B CCL2 INS ATP2C2 SCOC CKAP4 COPB2 KIF1A SLC5A10 CALCOCO2 GRK2 KDELR1 ADAP1 SGK2 TLR4 FGF7 HSP90AA1 YIPF5 RAB6A HGF LCN2 AQP4
FGFR1 CYP11A1 WNK3 CAPRIN1 DYNLT1 SLC16A1 CLASP2 G6PC1 SLC25A13 SLC20A2 IFNG ETS1 SLC1A4 SLC25A32 SLC6A19 ARHGEF7 NFYB NOX4 SLCO1B3 NDUFA13 DTNA SST BACH1 ZDHHC3 SLC66A1
ILF3 CLTC CALHM1 CYP1A1 GUCA2A AQP2 THPO PCID2 PDZK1 ST14 STARD3NL HDAC6 TMSB4X SUOX PRKCB AQP7 GOSR1 KPNA6 DNAH1 SLCO4C1 IAPP CLN3 SLC1A5 HACL1 THBS1
AGAP2 PLA1A ANXA8 EHD1 FCGRT ARL13B CA12 RHOBTB2 MMP14 TMEM106B RB1 SPAST ABCG1 SLC37A2 SPDL1 STAT1 RAB35 SLC23A1 TXNIP COMP BEST1 DDAH1 LDLR KCNJ1 SLC27A1
ARFGAP1 CYB5B SLC39A8 VIM TMED5 UQCRQ FLT1 AGTR2 GOLGA7 SCNN1B TRPC4 GPSM2 RELA EEA1 MAGT1 NUP62 APOA2 ARL5B STARD3 HTATIP2 TFAP2A GOSR2 CRP HTN3 SLC22A16
NDRG2 GHRL ATCAY PCBP1 KPNA1 STARD4 RAB7A SDC1 HTL ADRA1A DIO2 SV2A CAV1 RANBP9 F2RL1 MTF1 TNPO1 SLC20A1 GABPA DSG2 RAB31 SLC35B2 EDEM1 CREB1 PREP
LAT TP53 NBAS ITGA2 RHCG PLA2G6 ACE2 ABCB11 PRKCZ SLC18A1 ARL1 TTR NDUFS4 SLC2A9 NR3C1 RAB11FIP5 ST6GAL1 SLC26A3 PRNP DRD1 SLC6A1 FKRP SREBF1 RAD9A PRKAR2A
PLCG1 IPO7 SLCO3A1 STEAP4 SLC14A1 RIN3 IL10 NUCLEOLIN AGFG1 SLC13A2 HLA-A CNR1 ATP1A2 ARL6 GOLGA4 EPO GLTP TRAK1 DAXX VPS4A PIEZO1 SLC6A4 ATP7A SLC6A2 IGF1R
SLCO1A2 RIC3 APLNR HSPA4L RAB2A SLC38A2 MMP9 ACSL1 TNF MAL2 DCST2 ARFRP1 COPE AREG SLC1A3 GPR143 FAF1 MTARC2 MLH1 KCNH2 FLAD1 STX1A F3 PCSK9 GBF1
HPSE SLC16A10 HPCA COPG1 SLC6A3 GNB1 G6PD OGFR SNTN PDCD6IP UCP3 INSIG2 ABCC2 RAB1B SLC30A1 CA4 NDRG1 SLC22A2 SNX1 NASP GPC3 ABCC3 TRPM6 HAX1 SLC22A8
RPGR MIR33B RASSF1 MAPK7 MAGI2 GUSB LCP1 DICER1 TIMM23 PTPN9 VPS52 SLC7A11 TAP2 GABARAP NUP214 SLC9A1 PRKCA CDKN2A NPC2 STOML2 GLRX DISC1 FCGR1A SLC25A19 RPAIN
PTGES APOE CA2 BCL2 HFE ALB BUB3 COG6 M6PR ZW10 VEGFA KIF2B LRRC59 SLC10A1 CERT1 FAM161A MCM3AP SCAP STXBP2 SLC7A1 KIF21A CLTRN SLC30A8 CSNK2A1 NR3C2
MIR33A SLC5A5 SLC2A4 EBAG9 UMOD SLC11A2 SLC18A2 NRF1 SLC44A1 CREB3L4 ZDHHC17 MAP6 SLC44A2 KPNA4 SNCA TRAT1 PRKCI EIF2S1 SGCB CLDN4 SGK1 VAPA MCL1 CEP290 XPA
PRKCSH F13A1 ITGB3 RAB8A RASSF2 CCR5 CLCN2 SLC25A20
